Disease: thyroid gland carcinoma
Species: Rattus norvegicus
Database: Alliance of Genome Resources disease annotations
Description: A thyroid gland cancer that has material basis in epithelial cells.
Identifier: DOID:3963
Synonyms: thyroid carcinoma; thyroid carcinomas; thyroid head and neck cancer
Parent terms: is a thyroid cancer; is a carcinoma
Child terms with annotated genes: anaplastic thyroid carcinoma (2); thyroid gland adenocarcinoma (36); medullary thyroid carcinoma (2)
Evidence codes: IEA electronic annotation

Associated genes (14):
- Cd34 (CD34 molecule): marker via orthology, IEA based on CD34 (Hsa)
- Atp6v0c (ATPase H+ transporting V0 subunit C): implicated via orthology, IEA based on ATP6V0C (Hsa)
- Kdr (kinase insert domain receptor): marker via orthology, IEA based on KDR (Hsa)
- Cdh5 (cadherin 5): marker via orthology, IEA based on CDH5 (Hsa)
- Flt1 (Fms related receptor tyrosine kinase 1): marker via orthology, IEA based on FLT1 (Hsa)
- Mir222 (microRNA 222): marker via orthology, IEA based on MIR222 (Hsa)
- Cd93 (CD93 molecule): marker via orthology, IEA based on CD93 (Hsa)
- Ptprb (protein tyrosine phosphatase, receptor type, B): marker via orthology, IEA based on PTPRB (Hsa)
- Mir221 (microRNA 221): marker via orthology, IEA based on MIR221 (Hsa)
- Mir181b1 (microRNA 181b-1): marker via orthology, IEA based on MIR181B1 (Hsa)
- Robo4 (roundabout guidance receptor 4): marker via orthology, IEA based on ROBO4 (Hsa)
- Mycbp2 (MYC binding protein 2): marker via orthology, IEA based on MYCBP2 (Hsa)
- Emcn (endomucin): marker via orthology, IEA based on EMCN (Hsa)
- Flt4 (Fms related receptor tyrosine kinase 4): marker via orthology, IEA based on FLT4 (Hsa)

Further genes annotated to more specific terms (39):
Rxrg, Brd4, Habp2, Ccnd1, Rap1gap, Prlr, Prkar1a, Nkx2-1, Ndufa13-ps1, Plau, Thrb, Cdh1, Xrcc1, Tp53, Minpp1, Myc, Atm, Runx3, Srgap1, Timm44, Psmb9, Hras, Lef1, Tpm3, Rrs1,
Camk2n1, Cbx7, Hrasl1, Kmt2d, Ctnnb1, Nras, Braf, Foxe1, Ret, Pten, Wdr3, Ndufa13, Cat, Mir21
